Organism: Rattus norvegicus
Source: Rat Genome Database disease ontology annotations
Evidence codes: ISO sequence orthology

Genes annotated directly (199):
- Chd3: ISO from ClinVar PMID:25741868
- Sox9: ISO from ClinVar PMID:25741868
- Ppp2r5d: ISO from ClinVar PMID:25741868
- Bmp4: ISO from ClinVar PMID:19249007
- Tbl1x: ISO from ClinVar PMID:22050706
- Mug6: ISO from ClinVar PMID:25741868
- Zmynd11: ISO from ClinVar PMID:25217958
- Cacna1g: ISO from ClinVar PMID:25741868
- Lama2: ISO from ClinVar PMID:18700894
- Rspry1: ISO from ClinVar PMID:25741868
- Tet3: ISO from ClinVar PMID:25741868
- Pik3r2: ISO from ClinVar PMID:25741868
- Gli3: ISO from ClinVar PMID:25606469
- Mtor: ISO from ClinVar PMID:23636326
- Usp9x: ISO from ClinVar PMID:25741868
- Ywhae: ISO from ClinVar PMID:25741868
- Pten: ISO from ClinVar PMID:10555148; ISO PMID:23124040
- Pex6 (peroxisomal biogenesis factor 6): ISO from ClinVar PMID:25741868
- Foxo4: ISO from ClinVar PMID:25741868
- Ids: ISO from ClinVar PMID:10215411
- Aloxe3: ISO from ClinVar PMID:16116617
- Gata4: ISO from ClinVar PMID:28492532
- Dym: ISO from ClinVar PMID:12491225
- Cacna1e: ISO from ClinVar PMID:17660294
- mt-Nd4: ISO from ClinVar PMID:28027978
- Atn1: ISO from ClinVar PMID:30827498
- Cic: ISO from ClinVar PMID:25741868
- Galns: ISO from ClinVar PMID:15235041
- Chrnb2: ISO from ClinVar PMID:28492532
- Ddx3x: ISO from ClinVar PMID:22722829
- Fam177a1: ISO from ClinVar PMID:25741868
- Nono: ISO from ClinVar PMID:25741868
- Crebbp: ISO from ClinVar PMID:25741868
- Sdha: ISO from ClinVar PMID:20484225
- Rint1: ISO from ClinVar PMID:25741868
- Setbp1: ISO from ClinVar PMID:25741868
- Abcc9: ISO from ClinVar PMID:22608503
- Hepacam: ISO from ClinVar PMID:21419380
- Fgfr2: ISO from ClinVar PMID:10067911
- Fbxw11: ISO from ClinVar PMID:25741868
- Fgfr3: ISO from ClinVar PMID:10053006
- Kat6b: ISO from ClinVar PMID:25741868
- Camk2a: ISO from ClinVar PMID:25741868
- Acan (aggrecan): ISO from ClinVar PMID:25741868
- Robo1: ISO from ClinVar PMID:25741868
- Igsf1: ISO from ClinVar PMID:25741868
- Raf1: ISO from ClinVar PMID:17603482
- Prss12: ISO from ClinVar PMID:25741868
- Zfp292: ISO from ClinVar PMID:25741868
- Med13: ISO from ClinVar PMID:25741868
- Csf1r: ISO from ClinVar PMID:22197934
- Shank3: ISO from ClinVar PMID:25741868
- Nf1: ISO from ClinVar PMID:10712197
- Fos: ISO from ClinVar PMID:25741868
- Myt1l: ISO from ClinVar PMID:25741868
- Ash1l: ISO from ClinVar PMID:25741868
- Scn8a: ISO from ClinVar PMID:25741868
- Phf6: ISO from ClinVar PMID:25741868
- Gjb2 (gap junction protein, beta 2): ISO from ClinVar PMID:10376574
- Nfix: ISO from ClinVar PMID:25741868
- Tcirg1: ISO from ClinVar PMID:25741868
- Asxl2: ISO from ClinVar PMID:27693232
- Col6a3 (collagen type VI alpha 3 chain): ISO from ClinVar PMID:28492532
- Grcc10 (gene rich cluster, C10 gene): ISO from ClinVar PMID:21937992
- H3f3b: ISO from ClinVar PMID:28492532
- Ep300: ISO from ClinVar PMID:25741868
- Atp8a2: ISO from ClinVar PMID:25741868
- Chd4: ISO from ClinVar PMID:25741868
- Clcn7: ISO from ClinVar PMID:25741868
- Mpz: ISO from ClinVar PMID:10214757
- Gpc4: ISO from ClinVar PMID:25741868
- Cnksr2: ISO from ClinVar PMID:25741868
- H1f4 (H1.4 linker histone, cluster member): ISO from ClinVar PMID:25741868
- Caprin1: ISO from ClinVar PMID:25741868
- Frem1: ISO from ClinVar PMID:21507892
- Slc12a2: ISO from ClinVar PMID:25741868
- Ptch1: ISO from ClinVar PMID:11457640
- Ogt: ISO from ClinVar PMID:12724313
- Slc6a1: ISO from ClinVar PMID:25741868
- Map2k2: ISO from ClinVar PMID:17366577
- Mrps34: ISO from ClinVar PMID:25741868
- Foxp1: ISO from ClinVar PMID:25741868
- Wdr20: ISO from ClinVar PMID:25741868
- Ptpn11: ISO from ClinVar PMID:15520399
- Nsd1: ISO from ClinVar PMID:12464997
- Nfib: ISO from ClinVar PMID:25741868
- Trit1 (tRNA isopentenyltransferase 1): ISO from ClinVar PMID:25741868
- Taf1: ISO from ClinVar PMID:25741868
- Mto1: ISO from ClinVar PMID:22608499
- Tubb3: ISO from ClinVar PMID:25741868
- Dnmt3a: ISO from ClinVar PMID:25741868
- Cltc: ISO from ClinVar PMID:25741868
- Slc26a3: ISO from ClinVar PMID:16199547
- Flnb: ISO from ClinVar PMID:25741868
- Rhobtb2: ISO from ClinVar PMID:25741868
- Morc4 (MORC family CW-type zinc finger 4): ISO from ClinVar PMID:25741868
- Atad3a: ISO from ClinVar PMID:33023636
- Kmt2e (lysine methyltransferase 2E): ISO from ClinVar PMID:25741868
- Grin2b: ISO from ClinVar PMID:28492532
- Sh3tc2: ISO from ClinVar PMID:17576681
- Arid1b (AT-rich interaction domain 1B): ISO from ClinVar PMID:23929686
- Bcl11a: ISO from ClinVar PMID:25741868
- Psmd12: ISO from ClinVar PMID:25741868
- Med12: ISO from ClinVar PMID:25741868
- Col6a1: ISO from ClinVar PMID:25741868
- L1cam (L1 cell adhesion molecule): ISO from ClinVar PMID:25741868
- Unc80: ISO from ClinVar PMID:28492532
- Dync2i1: ISO from ClinVar PMID:25741868
- B9d1: ISO from ClinVar PMID:17576681
- Bmp2: ISO from ClinVar PMID:25741868
- Ush2a: ISO from ClinVar PMID:10729113
- Kif1a: ISO from ClinVar PMID:25741868
- Col1a2: ISO from ClinVar PMID:11288717
- Rras2: ISO from ClinVar PMID:25741868
- Scamp5 (secretory carrier membrane protein 5): ISO from ClinVar PMID:25741868
- Kmt2d: ISO from ClinVar PMID:25741868
- Trip12 (thyroid hormone receptor interactor 12): ISO from ClinVar PMID:25741868
- Nras: ISO from ClinVar PMID:17332249
- Foxred1: ISO from ClinVar PMID:22200994
- Setd1a: ISO from ClinVar PMID:25741868
- Kif7: ISO from ClinVar PMID:16199547
- Huwe1: ISO from ClinVar PMID:25741868
- Kdm5b: ISO from ClinVar PMID:25741868
- Adcy5: ISO from ClinVar PMID:11310626
- Amer1: ISO from ClinVar PMID:19079258
- Ppp2r5c: ISO from ClinVar PMID:25741868
- Rin2: ISO from ClinVar PMID:25741868
- Scn1a: ISO from ClinVar PMID:16199547
- Satb2: ISO from ClinVar PMID:25533962
- Tbck: ISO from ClinVar PMID:25741868
- Prickle1: ISO from ClinVar PMID:25741868
- Wnt5a: ISO from ClinVar PMID:25741868
- Chd8: ISO from ClinVar PMID:22495309; ISO from CTD PMID:24998929
- Ppfia3: ISO from ClinVar PMID:25741868
- Tcf7l2: ISO from ClinVar PMID:25741868
- Chd2: ISO from ClinVar PMID:23708187
- Echs1: ISO from ClinVar PMID:25741868
- Sptbn1: ISO from ClinVar PMID:25741868
- Wac: ISO from ClinVar PMID:25741868
- Zswim6: ISO from ClinVar PMID:25741868
- mt-Cytb: ISO from ClinVar PMID:28027978
- Fgd1: ISO from ClinVar PMID:11093277
- Mymk: ISO from ClinVar PMID:25741868
- Uba2: ISO from ClinVar PMID:25741868
- Man2b1 (mannosidase, alpha, class 2B, member 1): ISO from ClinVar PMID:15035660
- Ppp2r1a: ISO from ClinVar PMID:25741868
- Apc: ISO from ClinVar PMID:17963004
- Rac1: ISO from ClinVar PMID:25741868
- Lrp2: ISO from ClinVar PMID:24406863
- Cntnap1: ISO from ClinVar PMID:25741868
- Xylt2: ISO from ClinVar PMID:26027496
- Rnu5b1: ISO from ClinVar PMID:25741868
- Ryr1: ISO from ClinVar PMID:10097181
- Tnrc6b: ISO from ClinVar PMID:25741868
- Kdm6b: ISO from ClinVar PMID:25741868
- Polg: ISO from ClinVar PMID:11431686
- Dnah11: ISO from ClinVar PMID:25741868
- Myh10: ISO from ClinVar PMID:25741868
- Rab5c: ISO from ClinVar PMID:25741868
- Ctsk: ISO from ClinVar PMID:24767306
- Sgsh: ISO from ClinVar PMID:25741868
- Stxbp1: ISO from ClinVar PMID:23858467
- Brsk2: ISO from ClinVar PMID:30879638
- Kcnt1: ISO from ClinVar PMID:28492532
- Kdm5c: ISO from ClinVar PMID:25741868
- Gnb1: ISO from ClinVar PMID:25741868
- Braf (B-Raf proto-oncogene, serine/threonine kinase): ISO from ClinVar PMID:16439621
- Zbtb20: ISO from ClinVar PMID:25741868
- Ophn1: ISO from ClinVar PMID:25741868
- Gnas: ISO from ClinVar PMID:24982418
- Chd1: ISO from ClinVar PMID:25741868
- Nfia: ISO from ClinVar PMID:25741868
- Fbn2: ISO from ClinVar PMID:28492532
- Mc4r: ISO from ClinVar PMID:10199800
- Zfp592: ISO from ClinVar PMID:25741868
- Scn2a: ISO from ClinVar PMID:25741868
- Actb: ISO from ClinVar PMID:25741868
- Kcnh1 (potassium voltage-gated channel subfamily H member 1): ISO from ClinVar PMID:25741868
- Puf60: ISO from ClinVar PMID:25741868
- Ccnd2: ISO from ClinVar PMID:24705253; ISO from CTD PMID:29642246
- Prr12: ISO from ClinVar PMID:25741868
- Map1b: ISO from ClinVar PMID:25741868
- Tanc2: ISO from ClinVar PMID:25741868
- Bcl11b: ISO from ClinVar PMID:18199763
- Syne1: ISO from ClinVar PMID:25741868
- Grin2a: ISO from ClinVar PMID:26467025
- Wfs1: ISO from ClinVar PMID:12955714
- Cplane1: ISO from ClinVar PMID:24178751
- Kmt5b: ISO from ClinVar PMID:25363768
- Nexmif: ISO from ClinVar PMID:25741868
- Tcf4: ISO from ClinVar PMID:25741868
- Cux1: ISO from ClinVar PMID:25741868
- Fbn1: ISO from ClinVar PMID:25741868
- Tsc2: ISO from ClinVar PMID:18792920
- Pik3ca: ISO from ClinVar PMID:16822308
- Wdfy3: ISO from ClinVar PMID:25741868
- Gatad2b: ISO from ClinVar PMID:25741868
- Rps6ka3: ISO from ClinVar PMID:25741868
- Pdcd10: ISO from ClinVar PMID:24689081

Genes annotated directly: ISO from ClinVar (44):
- Adgrg1 (adhesion G protein-coupled receptor G1)
- Adnp (activity-dependent neuroprotector homeobox)
- Aff2 (ALF transcription elongation factor 2)
- Agmo (alkylglycerol monooxygenase)
- Alg13 (ALG13, UDP-N-acetylglucosaminyltransferase subunit)
- Arid1a (AT-rich interaction domain 1A)
- Arid2 (AT-rich interaction domain 2)
- Arx (aristaless related homeobox)
- Baz2b (bromodomain adjacent to zinc finger domain, 2B)
- Brwd3 (bromodomain and WD repeat domain containing 3)
- Champ1 (chromosome alignment maintaining phosphoprotein 1)
- Clcn4 (Cl-/H+ antiporter 4)
- Col1a1 (collagen type I alpha 1 chain)
- Ctcf (CCCTC-binding factor)
- Cul4b (cullin 4B)
- Dscam (DS cell adhesion molecule)
- Dync1h1 (dynein cytoplasmic 1 heavy chain 1)
- Ezh2 (enhancer of zeste 2 polycomb repressive complex 2 subunit)
- Fibp (FGF1 intracellular binding protein)
- Fmr1 (fragile X messenger ribonucleoprotein 1)
- Gdi1 (GDP dissociation inhibitor 1)
- Gldc (glycine decarboxylase)
- Gtf2i (general transcription factor II I)
- Hecw2 (HECT, C2 and WW domain containing E3 ubiquitin protein ligase 2)
- Herc2 (HECT and RLD domain containing E3 ubiquitin protein ligase 2)
- Hnmt (histamine N-methyltransferase)
- Kansl1 (KAT8 regulatory NSL complex subunit 1)
- Kat6a (lysine acetyltransferase 6A)
- Kmt2a (lysine methyltransferase 2A)
- Lrp1b (LDL receptor related protein 1B)
- Magel2 (MAGE family member L2)
- Med13l (mediator complex subunit 13L)
- Nhs (NHS actin remodeling regulator)
- Notch1 (notch receptor 1)
- Nrxn1 (neurexin 1)
- Pcdh19 (protocadherin 19)
- Phf21a (PHD finger protein 21A)
- Ret (ret proto-oncogene)
- Setd5 (SET domain containing 5)
- Sin3a (SIN3 transcription regulator family member A)
- Slc16a1 (solute carrier family 16 member 1)
- Snx14 (sorting nexin 14)
- Son (SON DNA and RNA binding protein)
- Syn1 (synapsin I)

Further genes annotated to more specific terms (33):
- Baz1a (bromodomain adjacent to zinc finger domain, 1A)
- Camta1 (calmodulin binding transcription activator 1)
- Csgalnact1 (chondroitin sulfate N-acetylgalactosaminyltransferase 1)
- Egfr (epidermal growth factor receptor)
- Erc1 (ELKS/RAB6-interacting/CAST family member 1)
- Ext2 (exostosin glycosyltransferase 2)
- Fancb (FA complementation group B)
- Gja5 (gap junction protein, alpha 5)
- Gja8 (gap junction protein, alpha 8)
- Grin1 (glutamate ionotropic receptor NMDA type subunit 1)
- Herc1 (HECT and RLD domain containing E3 ubiquitin protein ligase family member 1)
- Hspg2 (heparan sulfate proteoglycan 2)
- Klln (killin, p53-regulated DNA replication inhibitor)
- Kras (KRAS proto-oncogene, GTPase)
- Max (MYC associated transcriptional regulator X)
- Micos13 (mitochondrial contact site and cristae organizing system subunit 13)
- Mitf (melanocyte inducing transcription factor)
- Mycn (MYCN proto-oncogene, bHLH transcription factor)
- Ntng2 (netrin G2)
- Pak1 (p21 (RAC1) activated kinase 1)
- Pik3r1 (phosphoinositide-3-kinase regulatory subunit 1)
- Rit1 (Ras-like without CAAX 1)
- Rnf125 (ring finger protein 125)
- Rnf135 (ring finger protein 135)
- Rps6 (ribosomal protein S6)
- Sall1 (spalt-like transcription factor 1)
- Setd2 (SET domain containing 2, histone lysine methyltransferase)
- Ski (Ski proto-oncogene)
- Spin4 (spindlin family, member 4)
- Strada (STE20 related adaptor alpha)
- Trio (trio Rho guanine nucleotide exchange factor)
- Zbtb7a (zinc finger and BTB domain containing 7A)
- Zic3 (Zic family zinc finger 3)

Disease: Macrocephaly
A congenital abnormality in which the occipitofrontal circumference is greater than two standard deviations above the mean for a given age. It is associated with HYDROCEPHALUS; SUBDURAL EFFUSION; ARACHNOID CYSTS; or is part of a genetic condition (e.g., ALEXANDER DISEASE; SOTOS SYNDROME).
Identifier: DOID:9003816
Synonyms: Macrocephalies; Megacephalies; Megacephaly; Megalencephalies; Megalencephaly; Megalocephalies
Parent terms: is a Malformations of Cortical Development, Group I; is a Craniofacial Abnormalities
Child terms with annotated genes: Cowden syndrome 1 (5); chromosome 17q11.2 deletion syndrome (2); chromosome 1q21.1 deletion syndrome (2); syndromic X-linked intellectual disability Turner type (4); macrocephaly-autism syndrome (2); autosomal dominant intellectual developmental disorder 63 with macrocephaly (1); polyhydramnios, megalencephaly, and symptomatic epilepsy (1); Snijders Blok-Campeau syndrome (1); X-linked VACTERL association (5); non-syndromic X-linked intellectual disability 93 (1); Macrocephaly, Dysmorphic Facies, and Psychomotor Retardation (2); Intellectual Developmental Disorder with Autism and Macrocephaly (2); COLOBOMA, OSTEOPETROSIS, MICROPHTHALMIA, MACROCEPHALY, ALBINISM, AND DEAFNESS (1); Tenorio Syndrome (1); Macrocephaly, Alopecia, Cutis Laxa, and Scoliosis (1); Megalencephaly-Capillary Malformation-Polymicrogyria Syndrome (3); MACROCEPHALY, ACQUIRED, WITH IMPAIRED INTELLECTUAL DEVELOPMENT (1); MACROCEPHALY, NEURODEVELOPMENTAL DELAY, LYMPHOID HYPERPLASIA, AND PERSISTENT FETAL HEMOGLOBIN (1); Macrocephaly with Multiple Epiphyseal Dysplasia and Distinctive Facies (1); Intellectual Developmental Disorder with Behavioral Abnormalities and Craniofacial Dysmorphism with or without Seizures (2); Kniest Like Dysplasia Lethal (1); THAUVIN-ROBINET-FAIVRE SYNDROME (1); Polydactyly-Macrocephaly Syndrome (1); Luscan-Lumish Syndrome (1); Megalencephaly-Polydactyly Syndrome (1); Hemimegalencephaly (11); SKELETAL DYSPLASIA, MILD, WITH JOINT LAXITY AND ADVANCED BONE AGE (1); SEIZURES, SCOLIOSIS, AND MACROCEPHALY SYNDROME (1); Intellectual Developmental Disorder with Macrocephaly, Seizures, and Speech Delay (2); Lui-Jee-Baron syndrome (1)
